Organism: Homo sapiens
Source: Harmonizome dataset HMDB Metabolites of Enzymes
Set type: metabolite
Association: protein-metabolite associations by manual literature curation
Measurement: association by literature curation

Genes (108):
AGK, AKAP13, ARAF, ARHGAP29, ARHGAP45, ARHGEF2, ARHGEF28, AWAT1, AWAT2, BRAF, CDC42BPA, CDC42BPB, CDC42BPG, CDIPT, CDS1, CDS2, CEL, CHPT1, CIT, DAGLA, DAGLB, DEF8, DGAT1, DGAT2, DGAT2L6,
DGKA, DGKB, DGKD, DGKE, DGKG, DGKH, DGKI, DGKK, DGKQ, GAL3ST1, GMIP, KSR1, KSR2, LIPC, LIPE, LIPF, LIPG, LPL, MOGAT1, MOGAT2, MOGAT3, MYO9B, PCYT1A, PGS1, PITPNM1,
PLCB1, PLCB2, PLCB3, PLCB4, PLCD1, PLCD3, PLCD4, PLCE1, PLCG1, PLCG2, PLCH1, PLCH2, PLCZ1, PLEKHM1, PLEKHM3, PLPP1, PLPP2, PLPP3, PNLIP, PNLIPRP1, PNLIPRP2, PNLIPRP3, PNPLA2, PNPLA3, PNPLA4,
PRKCA, PRKCB, PRKCD, PRKCE, PRKCG, PRKCH, PRKCI, PRKCQ, PRKCZ, PRKD1, PRKD2, PRKD3, RAF1, RAPGEF2, RASGRP1, RASGRP2, RASGRP4, RASSF1, ROCK1, ROCK2, SGMS1, SGMS2, SLC27A1, STAC3, TNS2,
TRPC3, TRPC6, TRPC7, UNC13A, UNC13B, UNC13C, VAV2, VAV3

Set: DG(18:1n7/0:0/18:4n3)
Link: http://www.hmdb.ca/metabolites/HMDB56192
